Organism: Homo sapiens
Source: Harmonizome dataset Pathway Commons Protein-Protein Interactions
Set type: interacting protein
Association: protein-protein associations from low-throughput or high-throughput protein-protein interaction data
Measurement: association by data aggregation

Genes (1207):
GMPS, ATP6V1B2, GOLT1B, PLRG1, PGAM5, ERCC6L, STK38, IQGAP1, EPHB3, SEPTIN7, NEK6, JAK3, SEPTIN14, ITPR3, STXBP3, DGKK, EIF4G2, RAB19, SH3BP1, GIGYF2, CWC15, EHD4, PARP1, COPG1, RAB25,
COPA, SNX1, POLR3E, MYO15B, NEU1, CNN2, PRKAG1, TAOK1, HOOK2, RBM39, CALM1, STEAP3, RIN1, DDX39B, KIF21A, MAPK1, MTA3, ILK, RAB13, SPC25, TBC1D4, DRG1, NF2, SMAD4, GNAS,
ARHGAP35, STOML2, BCAP29, IPCEF1, SUMO1, EXOC8, ELP1, CCT8, KIFC1, VPS35, RUVBL2, CPNE3, KPNA2, NAPG, TRUB1, CHMP5, WASH2P, ELAVL1, EDC4, PDLIM7, HLA-B, RBX1, DYNC1I2, TBC1D10B, SKP1,
LAMP2, WASL, SFI1, FNBP1L, ARL6IP1, PLEKHH1, MAP7, ABR, TBC1D9B, ARRB2, DGKQ, SH3RF1, ARHGEF2, SYNE2, PLCB2, CDK13, RANGAP1, TOM1, KIF1A, EEF1A1, SIGMAR1, MAP2K2, RABEP1, TRAPPC4, PRPF8,
GNAI1, LANCL1, WASF2, IPO9, PDS5B, TRIB1, IPO5, GTF3C2, NIPBL, FRMPD3, EXOC3, HSPA5, UMPS, CHP1, ZC3HC1, HSPA8, ASAH1, FGD4, STAT5B, KIF5B, CCT2, ARAP3, PRCC, GOLGB1, ATG7,
PICALM, MAPK10, CHMP6, XRN2, PLCG2, TGFBRAP1, ELF2, ANAPC7, EIF3G, CNOT1, EPS8L3, FLT4, KRT74, CDC42SE2, ARL5A, AP1B1, DGKZ, RAB3GAP1, HNRNPF, UCHL3, CFLAR, KIF4A, EIF4B, ARAP1, MAPK7,
PLA2G4B, MON2, AP1G1, LRRC1, ROCK2, DMAP1, PARVA, MTREX, ITK, TAF5L, PTPN9, RHOA, STX4, DDX3X, SENP3, CDC42BPB, ERLIN2, SNX17, PLS1, VPS11, PRPF19, SHROOM3, USP24, STX7, PSMD13,
EIF2B2, TBL1XR1, TSG101, POLR1C, ARGLU1, NCOR1, MAPK11, CLN5, ARHGAP8, SNRPD1, EPHA2, SEPTIN2, NSF, CRK, LIMS1, CENPV, MAP3K7, UBN1, MAP4K2, SCARB2, NUF2, SFPQ, JAK1, RAD18, PLEKHF2,
MED16, DDX42, AP1M2, GLYR1, NONO, RAC1, AP2M1, CDC5L, TRRAP, LAS1L, CANX, NFKB2, PLIN3, PFKM, ATP6V1E1, NPM1, PDCD4, HLTF, TNFAIP8, RHOG, RAB35, COMMD3, ATP6V1C1, TJP2, SF3B1,
SOCS5, SH3GLB2, STARD5, SNRNP200, EXOC5, LRRC40, SH3GL3, SLC25A33, MYOF, MED4, ANKFY1, PCBP2, GSK3B, DTYMK, RFX5, LAMTOR3, GTF3C5, NSUN5, RAB5C, RAB20, PHGDH, ABI1, PLEKHA2, SYNJ2BP, SNX27,
ARFIP1, FHOD1, MAP1S, TRIM24, PUM1, VPS16, GOPC, CLPB, MAP3K10, HSPA1B, PTK2B, SCAMP1, TUBGCP4, GDI2, SMC4, MAP3K6, RFX1, SMC1A, SEC61G, CACYBP, MVP, RBM45, EIF2B4, COG4, LGR5,
CCND1, STAG2, FLNC, PTP4A1, PMF1, PDS5A, MOB1B, AKT1S1, SCAMP3, SHD, CTNNA1, LMO7, ACTR1A, ATP6V1D, CPLX1, ZNF638, EPHB2, PIK3R2, SEC23A, RAB43, ARF1, ANXA9, ECSIT, MOSPD2, MYLK,
ADAM10, ERBIN, RAB33B, ANXA5, HNRNPK, RANBP2, MAPK8, EPB41L2, UBE2S, SNAP23, CLTC, MAP3K2, APPL2, VAMP3, MTIF2, RFC3, LENG9, DDX5, FLNA, GNB1, CAPG, ANXA6, CALR, TUBA1C, ANAPC2,
TSC1, RPS6KA4, SEPTIN9, DDX17, EIF2S3, HLA-C, IQGAP2, VTI1A, HIRA, BRD2, PSMC4, PTK2, SELENBP1, ANXA11, GTF2I, ATP6V0D1, MAPK13, OSBPL10, ZFYVE1, U2SURP, RRAS2, AHNAK, APP, VAC14, RHEB,
RIF1, EXOC4, RPLP0, NBN, ATM, ATP6V1C2, RNF17, GALC, GOLGA7, MVB12A, INTS3, DDX19B, ABCF3, DIDO1, SCAMP2, PACSIN2, BRAF, RALB, RACGAP1, ATP6V1G1, HTT, MYO7B, PRPF3, DNM1L, SEPTIN11,
EHMT1, LMNB1, RCOR1, RABAC1, PTPN6, YIF1A, SNTB2, HAUS7, BRD8, CDK1, SETX, ACSF2, SNX6, ERGIC3, OXSR1, ORC3, STK39, PELO, ARFGEF2, BLOC1S6, RBBP5, SMARCC2, SCP2, SEPTIN10, PPP2CA,
EPS8, HSPA12A, HNRNPC, SACM1L, TANC2, ANAPC1, RAB14, VAV2, MAP3K3, SMN2, INSL6, MPP2, USE1, SUGT1, PPP5C, SNAPC4, ANKRD11, PSMD12, RHOF, LGMN, COPG2, CHD3, NCAPD2, CPSF3, TAB1,
RBMX, SNRPA, CCT5, VPS51, KIF2C, HELLS, RNF130, DST, NCSTN, SIN3A, UBA5, RUFY1, MTA2, TIAL1, DOCK1, RBBP7, NAGLU, KLC2, PSMC1, HNRNPH1, MELK, AP1S1, LRBA, DNAJA1, EPB41L5,
CCDC50, CLTA, AP3D1, THRAP3, MARK2, GAA, LMNA, RAB21, CAPZA1, USH1C, BNIP1, SNX14, FASN, DEPDC7, RBM7, CHMP1A, SART1, VEGFC, CSNK1A1, SMAD2, FERMT1, EPPK1, RIC8A, NF1, DDX41,
STAG1, MYD88, SNX4, PSMD2, RAB5B, TRAF6, SRP68, TWF1, CDC42, AGK, GOSR2, EIF2B3, PPP1CB, UNC45A, PSTPIP2, DOCK5, SAR1A, HAX1, CPNE1, MAPK3, WDR33, ATG3, LSG1, PLEKHA5, MAP2K7,
NIBAN2, CDC73, RTCB, MAPK8IP3, YKT6, SNX9, TAB2, PIK3C2B, STX17, JAK2, ZW10, CDC23, SCAF8, GULP1, RALY, COPE, SYMPK, BCLAF1, PRKAR2A, MATR3, DOCK6, TRAP1, DSP, MYH9, VPS4B,
NEDD1, PITPNA, MAP3K1, DYNLL1, BUB1B, HSP90AB1, ARAF, COG3, UBC, RTN3, RAB2A, CUX1, RABL2A, CSNK2A2, ARL8B, EXOC6, RAD50, SLC30A9, ANLN, CHMP1B, MSH2, MAD1L1, HNRNPM, VTA1, SYK,
EPB41L3, NOD1, MYBBP1A, RAN, CDC20, AP3S1, DDX6, PIK3R1, SWAP70, SMARCA5, SRP54, BZW1, TRIM28, DNM2, TAGLN2, TMED1, WDFY3, TJP1, EIF2D, RPL22, GNB3, ETV6, IRF9, TLN2, SNX7,
BAIAP2, IRAK2, HIC2, LRWD1, SFT2D3, NAPA, CNOT3, PICK1, ARRB1, RAVER1, PTPN1, SRRM1, STX18, AP3M1, EXPH5, HSPB1, SIRT1, CLASP2, PPP1R7, GNA11, PSMC5, FUS, PSMC2, RAB7A, PLA2G4A,
RPS6KA3, TRMT1L, MACF1, RAB1B, MSH6, LIN7C, UPF2, SNRPD3, HDAC1, AKT1, SNAP29, NUDC, CLINT1, AURKB, OSBPL11, THAP1, EIF4A1, XPO5, UBASH3A, HNRNPU, NUP107, VPS45, TP53BP2, TNPO1, ACTB,
MAPK9, BLOC1S4, ILF2, SPEN, NRAS, AP2A1, GNAI2, PDZD8, VASP, STK24, MEP1B, EXOC7, CENPF, CIB1, RRAS, MAP2K6, ERGIC1, PHLDA2, ETF1, RIMS1, RXRA, SNX15, KIF2A, IRF7, PLEKHA7,
GEMIN4, TRIM21, FANCI, GSDME, WDFY1, VAMP7, RAB6A, UBE2N, PSEN1, SNX12, GM2A, DDX47, ILKAP, KIF11, DCTN3, CSTF3, VPS26A, LEMD3, EXOC1, SCFD2, NUP93, CHMP2A, TAP1, RACK1, RMND1,
TUBB4B, SH3GL2, CDC16, CD40, EFNA4, DCTN2, GOLPH3L, NDC80, ANXA3, CTNNB1, NUP50, XPOT, HIP1R, EPS8L2, KDM1A, STAT5A, EIF2B5, NELFB, PRKAB1, MAGEE2, MAP3K12, NRG1, SRSF7, DDX39A, SEC61A1,
TBC1D15, TRIP13, HGS, TAB3, RBM17, USP9X, MDN1, RBBP4, SRP72, UBL4A, NOD2, SNW1, STXBP2, MAP2K3, USP10, MAP3K11, VIM, ZWINT, MAPRE1, NAT10, HSP90B1, SNX8, CCNB1, STX12, KANSL1,
ACTL6A, MAP3K8, GAK, IRS4, NAAA, ARHGEF1, ASPSCR1, SEL1L, SRSF4, TRAPPC3, BUB1, PML, BET1, DDX19A, PPP1R9B, FEN1, LYN, ERLIN1, TLN1, SHC1, RPL13, CDK9, TM9SF1, GPRC5A, HCFC1,
TPR, U2AF1, DNMBP, MAPK14, VPS4A, AFG2A, ARHGAP9, SMARCB1, HAUS1, DOCK8, PLEKHA1, TMPO, SEH1L, MAPK6, STAB1, STX3, CD2AP, SEC61B, SNAPIN, RSF1, HBS1L, POLR3D, STAT6, TUBG1, INTS8,
STAM, BCAS2, GAPDH, CD40LG, PHB1, EIF3I, TTC19, ERGIC2, CCT6A, RALA, RB1, BTAF1, SCYL2, SF3B2, URGCP, KHDRBS1, DDB1, EIF3B, EGFR, RASL11A, NEK9, FN3K, HIP1, COG5, BID,
TARDBP, EFTUD2, PTPRK, PPP2R1A, SCFD1, KNL1, UHRF1, DOK3, ARHGEF26, COPB2, MED12L, HSP90AA1, HSPA6, SRSF1, CARD10, CLCN7, SMARCD1, SMC6, ARL2, SF3A2, BCAP31, SCYL1, USP8, FLOT1, RAP1A,
IQGAP3, SH2D3A, SF3B3, TRAPPC5, PSMD11, PPP2R1B, ERBB3, RPS6KA5, OSBPL8, PCNT, SEC31A, RFC5, PARVB, CCT4, MED12, TRAF2, PTBP2, RAB5A, GOLIM4, ARF6, ACOT11, SCRIB, BRD4, SNF8, ANXA1,
RABL3, RBM4, CTSA, TUBA4A, USO1, RINT1, CDC42BPG, FGD3, TAP2, PLEK2, GRTP1, PSAP, COPS5, NCAPG, ARF4, RAB10, SEC24C, SNPH, RAB23, PHB2, VIPAS39, ACTR2, RABL6, RXRB, NACC1,
PDLIM5, AKAP8, MAPKAPK2, ARHGEF10L, KPNB1, SNX3, WASHC2A, PRKAA1, GRB2, PDX1, ARL8A, NUDT21, HDLBP, NKIRAS2, DYNC1LI2, VAMP8, WASHC4, PFKP, CHD1L, TUBGCP2, YLPM1, KIF20B, KLC4, COPB1, SMCHD1,
PITPNM1, RPS13, PTBP1, RHOT1, GAPVD1, HNRNPA2B1, VPS36, DYNC1LI1, TBC1D1, IST1, KLC1, VPS37B, SF3A1, VAPA, ALK, PSMD1, ARCN1, RSU1, GBF1, TAOK3, TNFAIP2, WASHC5, CAB39, SPTBN1, CADPS2,
CCT7, DTNBP1, MCM2, STAT3, PAK4, PDCD6, PSMC6, PRKDC, NCAPH, VPS25, PITPNB, SEPTIN8, TXLNG, ELMO3, SNX2, RFC4, MAP3K4, INTS1, GRIPAP1, PPT1, MTOR, STARD7, RPS6KA1, VPS39, ARL15,
CDK4, HSPD1, VAPB, CTNND1, GNAQ, SGK3, ACAP2, PIK3R4, RIPK2, RAB18, HUWE1, SFT2D2, GPS2, ECT2, CUL1, SNRPE, TXLNA, BLOC1S5, TFRC, SNRPA1, EIF4A3, IPO7, UPF1, POLD1, CDKN2AIP,
LRCH4, BLOC1S1, AP2B1, RAPGEF4, AIDA, ITCH, ULK3, VRK1, CHEK1, SREK1, CNPY3, ATR, GOLPH3, PCBP1, WRNIP1, MAPK12, MRE11, ANXA7, PNN, CPSF2, RANBP17, UCHL5, EIF2B1, PRKCD, GEMIN5,
GNAI3, GOSR1, BIN1, ARHGAP1, KNTC1, REPS1, EXOSC10, CRKL, MAPKAPK3, LAMP1, CDK11A, EWSR1, RNF32-DT, FAF1, BRD7, CDC27, HDAC2, BLOC1S2, UNC93B1, SNX5, EPHA1, CHERP, MAD2L1, CPSF7, WLS,
VPS29, BCCIP, CISD2, PDCD6IP, SPAG9, PPP1CA, INTS6, SUPT16H, SOCS1, RAP1GDS1, SHB, DOP1B, DUSP3, AP2A2, ARFGEF1, CSE1L, PSMC3, TCP1, SNRNP70, RAB3GAP2, STARD10, ADNP, YEATS4, STAT1, ADRM1,
DIAPH1, SCAMP4, ENAH, MYO6, HOOK1, SF3A3, SH3GLB1, LRRK2, TUBB, SMARCC1, PPP2R2A, VPS52, DYNLRB1, ORC2, TMED10, ACTN4, ERAL1, COPZ1, GATAD2A, TPX2, BAZ1A, TBC1D17, CKAP5, RFC2, CSNK1D,
STAMBPL1, SMC3, GCN1, PLEC, TEC, VPS33B, PPP4R3A, ROCK1, SNRNP40, WDR18, ARL1, ZWILCH, MAP3K5, NUP155, CHD8, CCT3, RAB11B, CNOT12, ITPK1, ANXA4, CNOT10, PPFIA1, GEMIN6, ATG5, ABCF1,
PSMD3, GTPBP1, HAUS3, RAF1, SMARCE1, RUVBL1, BLNK, VPS28, EHD1, PCYOX1, OSBPL3, SDF4, GCH1, FIG4, PPM1B, LRP10, NRBP1, CASK, RANBP1, ANXA2, ZBTB7C, EIF5B, ATP6V1A, FLII, OSBP,
TMOD3, JUN, ARHGAP18, RPS6KB2, RAB8A, GBA1, KRT18, BUB3, TNK1, IKBKG, ARHGAP17, IRAK1, PPM1A, PTBP3, PLK1, SMC2, TTI1, ARID1A, SMARCAD1, XPO7, ZFPL1, PRAF2, STX16, SNX13, AP3B1,
SPTAN1, RPL24, USP39, MAP3K14, VPS33A, RAB1A, FANCD2, RHOT2, CDK5, MARK1, BCAR1, DUSP22, YWHAE, RAD17, EIF4A2, UBE2M, PKN2, SSUH2, PPM1D, PRPF6, U2AF2, TUBGCP3, PLCG1, EXOC2, PHLDA3,
PIN1, SPECC1L, ARFRP1, NSMCE3, SEC22B, VPS18, RBBP8, RAP2B, PCTP, GADD45GIP1, ERCC1, FLNB, VEGFD, TELO2, CHD4, RAB17, PPP2R5E, RAB9A, BAZ1B, ATP6V1H, PAK1, ATP6V0C, DYNC1H1, CFL1, TAF15,
PRP4K, RPL31, STX5, XPO4, CDIPT, PLEKHG3, CLASP1

Set: MAP2K4
mitogen-activated protein kinase kinase 4. This gene encodes a member of the mitogen-activated protein kinase (MAPK) family. Members of this family act as an integration point for multiple biochemical signals and are involved in a wide variety of cellular processes such as proliferation, differentiation, transcription regulation, and development. They form a three-tiered signaling module composed of MAPKKKs, MAPKKs, and MAPKs. This protein is phosphorylated at serine and threonine residues by MAPKKKs and subsequently phosphorylates downstream MAPK targets at threonine and tyrosine residues. A similar protein in mouse has been reported to play a role in liver organogenesis. A pseudogene of this gene is located on the long arm of chromosome X. Alternative splicing results in multiple transcript variants. [provided by RefSeq, Jul 2013] (NCBI Entrez Gene Database, 6416)
Link: http://www.ncbi.nlm.nih.gov/gene/6416
